Disease: Indolent Systemic Mastocytosis
Species: Homo sapiens
Database: DisGeNET, all sources
UMLS: C0272203
Class: Neoplastic Process

Score 0.3 or more (2):
KIT HMOX1

Score below 0.1, mostly text-mined (4):
- TNFRSF8 (TNF receptor superfamily member 8)
- IL6 (interleukin 6)
- NRAS (NRAS proto-oncogene, GTPase)
- TNFSF11 (TNF superfamily member 11)
